TFDP2 (transcription factor Dp-2)
Homo sapiens, ChEA3 tissue library, cervix

Content: genes co-expressed with the factor in samples of this tissue

Co-expressed genes (300):
ZNF8 GSG1 HTN1 BCAS3 UGT1A1 CATSPER2 ASB3 RP11-153M7.3 SEPTIN14 COL28A1 BCAS4 FANCD2OS TAF8 HERC2P8 MBD5 HERC2P5 POLN PDE6A SRP72P2 ZNF250 METTL2B CCDC125 GNRHR2 C4orf36 DYNC2LI1
RP11-455G16.1 IDI2 ZNF17 UBAP1L GRAMD4P3 NIBAN3 L2HGDH RP11-74M13.4 AC008072.1 DNM1P46 CNKSR3 COX18 GPR4 AC004076.7 AL354828.2 LRCH3 ATP9B PRORY GDPD1 TRAPPC2 KCNMB2 GABPB2 CCDC150 MRO PARP15
SUCLG2P4 DMGDH NEDD4 P2RX2 IRAK1BP1 ABCC9 NUP42 ZNF101 TMEM67 ODF2L CPAMD8 SLFN12L CALM2P2 LRRTM4 SNX18P12 WFDC11 GP2 UGT2A1 ZNF519 IFT22 SAR1B LRRC37A5P AC138517.6 PCDHB16 LGALS14
KANSL1L TMEM41B SNX29P2 CEP112 ACADSB EXD1 SULT2A1 GLYATL2 BHMT LRRC43 KNG1 ABCC13 CLN8 HAVCR1 FAM197Y2 GDF5-AS1 GPR143 AC068044.1 CTD-2349B8.1 SSTR2 ZNF677 CLCN3P1 COQ6 CH17-125A10.1 CCDC60
MYH4 POU5F1B SPTSSB MCHR2 MYH13 RP11-417N10.5 OR7E21P SNX18P14 ZIC4 KLRD1 AC126365.1 CCDC144NL COL9A1 KRTAP5-4 RBMXP2 RAC1P4 SLC39A5 RP11-648O15.1 KRT8P24 FAM180A KRT18P51 NOTO HNRNPABP1 IQCN RP1-140J1.4
HELB ATP12A RP11-262D11.2 RILPL1 NOXO1 PDE1B GOLGA2P9 TUBA5P SLC27A5 CA5A NRROS TEKT3 ORAI2 EPHA10 ASTN2 HNRNPA1P43 PPIAP13 MAGEB10 GFRAL ZFP2 PMCHL2 SUN3 ZNF432 KCNJ6 TTLL10
ZNF264 AIRIM PPM1D AC098614.2 PTPN7 ILKAP SLC35D4 RASL10A ZSCAN30 LAMB4 TMEM80 ZNF440 PLEKHM1P1 GCC2 TMC1 RGS11 SLC19A3 DNAH7 TLR7 CYCSP35 RAMP3 NBEAP1 BEST3 RP11-805F19.4 GFRA1
ZNF670-ZNF695 SHISA9 INSL3 LYRM4 LRMDA NRL ZNF726 PEX26 NOS2P3 TRIM61 TYW5 ZNF782 MYO18A TMEM116 SKA2P1 RP4-673D20.3 TMEM86A ZNF487 CELP PPP1R14BP2 DCC PGPEP1 RPL12P42 MTFMT KANK3
AKAP5 AC092933.4 DSCAM AC145141.1 CNTNAP2 POTEE ACSM2B NSG1 RAB36 EEF1A1P5 OTUD6A RSPH3 SLC36A2 ZNF552 ZSWIM7 RP5-1000K24.2 RP11-457M11.6 PCDHA4 ATXN1 FREM2 CTB-50L17.14 RP11-229P13.2 DTNA BDKRB1 SLC30A8
TBXA2R CFAP54 ACSBG1 AC074019.2 PCP4 RPS11P6 SEPTIN7P2 GPR137C LLNLF-173C4.1 RP11-542C16.2 RP11-231P20.6 PLA2G12A ZNF439 RP3-499B10.3 USP32P1 YIPF4 TSLIG3C OPA3 CCL16 PLPPR3 RPH3A GUSBP5 SCD5 EXTL3 ILDR1
RNF115 CLUL1 FSD1 NLGN4Y PDE4C KCNA7 C12orf60 PADI4 ZNF99 AC008132.13 RP11-553P9.1 GABRB3 CTB-134H23.3 WDR93 TRIM37 RELN RP11-756P10.3 DZANK1 PLA2G4D PLEKHB1 KRT8P11 CHST12 NPM1P27 KCNV1 AS3MT
CRIPTO RBSN CCDC30 SLC35E2A ZDHHC15 NPAP1P2 SYT5 RNF125 ASPA SEC14L6 FNBP1P1 CTD-2554C21.2 SHH FAM161A CLCC1 OLA1P2 VSIG1 C15orf40 HINFP GFOD2 AC027612.3 RP11-302B13.1 SUDS3 DMBX1 XXBAC-BCX105G6.12
